GO term: nitrite transmembrane transporter activity
Species: Escherichia coli K-12
Database: Gene Ontology annotations
Description: Enables the transfer of nitrite (NO2-) ions from one side of a membrane to the other.
Identifier: GO:0015113
Parent terms: is a transmembrane transporter activity
Child terms with annotated genes: nitrite efflux transmembrane transporter activity (1)
Aspect: molecular function
Evidence codes: EXP inferred from experiment; IEA electronic annotation

Genes annotated directly (3):
- narK (nitrate:nitrite antiporter NarK): enables, IEA
- narU (nitrate/nitrite transporter NarU): enables, IEA
- nirC (nitrite transporter NirC): enables, EXP PMID:18691156
